Organism: Homo sapiens
Source: Harmonizome dataset HuGE Navigator Gene-Phenotype Associations
Set type: phenotype
Association: gene-phenotype associations by automated GWAS curation
Measurement: genetic association by text-mining

Genes (10):
- ACE (angiotensin I converting enzyme)
- ACTA2 (actin alpha 2, smooth muscle)
- AGT (angiotensinogen)
- AGTR1 (angiotensin II receptor type 1)
- COL3A1 (collagen type III alpha 1 chain)
- FBN1 (fibrillin 1)
- SERPINA1 (serpin family A member 1)
- SMAD3 (SMAD family member 3)
- TGFBR1 (transforming growth factor beta receptor 1)
- TGFBR2 (transforming growth factor beta receptor 2)

Gene set: Fibromuscular Dysplasia
